long-chain fatty-acyl-CoA catabolic process
Homo sapiens, Gene Ontology annotations

The chemical reactions and pathways resulting in the breakdown of long-chain fatty-acyl-CoAs, any derivative of coenzyme A in which the sulfhydryl group is in a thioester linkage with a long-chain fatty-acyl group. A long-chain fatty acid has an aliphatic tail containing 13 to 22 carbons.

Identifier: GO:0036116
Synonyms: long-chain fatty-acyl-CoA breakdown; long-chain fatty-acyl-CoA catabolism; long-chain fatty-acyl-CoA degradation
Parent terms: is a long-chain fatty-acyl-CoA metabolic process; is a fatty-acyl-CoA catabolic process
Aspect: biological process
Evidence codes: IDA direct assay

Genes annotated directly (1):
- ACOT7 (acyl-CoA thioesterase 7): involved in, IDA (has input palmitoyl-CoA; has input oleoyl-CoA) PMID:10578051
